Organism: Homo sapiens
Source: Harmonizome dataset COSMIC Cell Line Gene CNV Profiles
Set type: cell line
Association: gene-cell line associations by copy number variation of gene across cell lines
Measurement: copy number variation by microarray

Low copy number (1):
UGT2B28

Gene list: PANC-10-05
disease: adenocarcinoma; same patient as PL45 (Cell Line Ontology, CLO_0008380)
